PD227017
Homo sapiens, Probes & Drugs

Targets (5):
- CYP1A2 (cytochrome P450 family 1 subfamily A member 2): biochemical pActivity 4.9
- CYP2C19 (cytochrome P450 family 2 subfamily C member 19): biochemical pActivity 5.45
- CYP2D6 (cytochrome P450 family 2 subfamily D member 6 (gene/pseudogene)): biochemical pActivity 4.7
- PKM (pyruvate kinase M1/2): biochemical pActivity 4.5
- TGR: biochemical pActivity 4.55
